Set: Abnormal Pelvis Bone Ossification
Species: Homo sapiens
Database: Harmonizome dataset DisGeNET Gene-Disease Associations
Description: An abnormality of the formation and mineralization of any bone of the bony pelvis. (Human Phenotype Ontology, HP_0009106)
Link: https://www.disgenet.org/browser/0/1/0/C4021525
Set type: disease
Association: gene-disease associations curated from genetic association studies
Measurement: genetic association by data aggregation from genome-wide association and other genetic association studies

Genes (7):
CTSK DYNC2H1 DYNC2I1 DYNC2I2 IFT80 LBR WDR35
